Factor: ZBTB33 (zinc finger and BTB domain containing 33) (part 2 of 6)
Species: Homo sapiens
Database: GTRD 20.06
Method: at least one ChIP-seq meta-cluster of the factor in the promoter, -1000 to +100 bp from the transcription start site

Bound genes, continued:
BICRA, NUP37, LRAT, ENSG00000236643, TRIM27, ZNF594, GFY, AKR1D1, NTMT1, ENSG00000205794, CHIC1, LINC00520, SELENOO, KDM1A, SOX6, PPAN-P2RY11, AC092279.1, GOT1-DT, PDS5B, AC079584.1, STXBP1, TBK1, DDX27, GTSE1-DT, FKBP11,
ZNF232-AS1, RNASE10, WDR83OS, AC103952.1, TNFAIP2, TUBA1A, TSKU, STPG2, GTPBP8, CIBAR1-DT, SLC25A33, PRMT7, CACNA1H, TMX3, PTK2, TMEM62, ATP6V1D, WHRN, POLR3B, BPNT1, ENSG00000235559, LINC01126, BHMT2, AC006116.7, ZNF697,
TSPAN9, XPC, TMCC1-DT, EXO5, TBC1D1, ENSG00000272933, MEA1, HDIP1, IMMP2L, DNAJC11, MIR4733, CNNM3, ENSG00000253959, ZBTB43, FOXA1, RNF181, TMEM263, PLXNB3, CD72, SPECC1L, RNF8, ZNF761, AF111167.1, LITAF, SNX17,
FP565171.1, PIK3R2, AC012073.1, F13B, IFT38, LINC01767, UBE2DNL, ENSG00000267059, GREB1, SVIP, RPL13P5, PECAM1, FAM219A, ZNF184, ENSG00000226005, RAPGEFL1, AC091212.1, ENSG00000272741, ENSG00000196826, C5orf47, LOC124900305, RNU6-1214P, AC106028.4, CMTR2, AVIL,
PIGPP4, MEGF11, ELF4, HINT2, ENSG00000267144, MIR219A1, OTUD5, C4orf33, RACGAP1, AL133551.1, LMAN1, AC078850.2, LCP1, RPL41P2, ENSG00000213453, SLC35D1, ETNK1, ARPC5, AC003070.1, PIK3CA, CIITA, IFT88, EZH2, NDC1, ESRP2,
RASGRP2, ENSG00000237879, MIR6790, CFAP58, AP003071.1, UGT1A9, DMP1-AS1, TRPT1, ENSG00000264281, PPP1R12A-AS1, ACTR3C, NIPA1, AP4S1, ARRB1, UBA7, LRRC31, DDIT4, AC026726.1, LINC01352, TARBP1, SSTR5, IK, OSR2, GNL2, COX8CP1,
RAP2B, ENSG00000240050, MCM3, FARP1, GPR157, ENSG00000257512, YWHAZ, HTT, MTERF3, ENKD1, ARHGEF18, GPNMB, ZNF550, CCDC146, TNF, AIM2, COPS9, LOC105375523, AC009087.1, MAGEA10, NDUFA9, TATDN3, BANK1, ENSG00000236165, ABHD5,
DYNC1I2, SCO2, RUVBL1-AS1, GMEB1, NDUFV1, REV1, CXCL17, ENSG00000269921, HSPE1-MOB4, NAA80, NUPR1, SYCE1L, PPHLN1, AL732314.6, GNB5, U2SURP, SLC2A4RG, TMEM42, MIR101-2, NSUN2, NDUFS4, ENSG00000236053, SLC8B1, BRIP1, SQLE,
GCH1, NTRK1, AC245884.8, EFEMP2, SRBD1, ENSG00000275103, CLDND1, TRIM41, EFCAB11, FOXA3, AP000781.1, ZNF579, ENSG00000249786, RIMBP3, TLR5, SLC6A13, TPD52, EPS8L1, TCF24, LINC02050, HNRNPUL2, NEDD8, CRAT, C9orf163, MCCC1,
ACTR1B, ENSG00000260007, GNB2, IGLV4-69, KCNH4, BCS1L, CDCA7, ENSG00000227077, ANKMY2, GNAO1, HSPA5, KIAA0586, CCDC91, ENSG00000250282, ENSG00000257384, CCDC106, MIR31HG, ZEB1, DAB1, QTRT2, GNG4, CFP, MAPK1, AC006547.3, AKAP10,
DBNL, CCDC34, ARHGEF7, ENSG00000233974, AC073263.2, SPICE1, CHFR, NUP93, AC009137.1, LINC02777, ROCK2, MICAL2, ARHGEF4, IL4I1, RNF20, ENSG00000166848, DEF8, SAMD8, ENSG00000272647, ENSG00000250801, VPS4B, RNU6-1091P, ENSG00000204860, EXOSC4, SLC9A5,
ENSG00000253257, ENSG00000183308, CBLN3, ING4, ENSG00000197943, BTBD19, BCL2L10, RBM28, NINJ2, PGAP4, SEMA3A, CLDN6, TSLIG2, TRABD2B, AC009065.5, METTL18, ENSG00000234282, POU2F2, ZNF547, GSK3B, TTLL10, LOC107987142, LINC02281, ENSG00000241462, COA6,
ENSG00000226803, COX5A, DUS3L, CYP51A1-AS1, DBNDD2, RIGI, MFN1, P4HA2, SNORA50C, AKR1A1, ENSG00000215158, PUS7L, RNA5SP363, MTMR3, AL118558.4, PTMA, ENSG00000225193, MIR193BHG, H2AC14, C8orf58, OTOP2, AC087289.2, GIT2, AC091729.2, ENSG00000262001,
LSM14A, TTC36-AS1, MYCBPAP, MAPKAPK5, ANAPC1, KLK15, ENSG00000178836, FOSB, HOMER1, DGCR8, ENSG00000241754, ST6GALNAC4P1, HEXB, RNU6-850P, ZNF384, GON4L, ENSG00000213888, UFSP2, MT1E, YOD1, TAF1, ZNF596, ADPRHL1, C15orf61, B3GALNT2,
ENSG00000218283, LINC03040, ATP5PO, MIR4797, LINC02317, TOP2A, TRAPPC8, ENSG00000201533, WIF1, FGF8, FCRL4, LINC01872, ENSG00000234261, SNX31, ZKSCAN1, FBXO25, ZNF717, C11orf71, LRP1, NUFIP2, AC004160.1, NUP153, PCGF3, NUMBL, RTRAF,
GPR19, H2AC17, LINC01108, WDCP, ENSG00000270876, ZCWPW2, ZNF148, ENSG00000258311, ANKUB1, PC, PER2, PIGO-AS1, MPDU1-AS1, WDR48, CAPG, ENSG00000267725, PGK2, SNRPD3, ENSG00000259579, AC022509.4, ENSG00000213549, RUSC1-AS1, TSEN34, ENSG00000279601, CP,
ENSG00000276116, ENSG00000226942, AL121989.1, PLGRKT, GM2A, PTPN9, ENSG00000226085, TWF2-DT, AC246785.3, SH3RF1, RBM14, MRPS12, H3C13, UBP1, SWAP70, GPR3, AC067969.2, POLN, PTGES2, MAP3K21, RUVBL2, EIF2AK3, DGKG, PRMT3, TMEM105,
ARID1B, PGGT1B, AC073842.1, CCDC59, ENSG00000230647, BIN1, STMN3, ZW10, OS9, MIRLET7IHG, COA7, ARL3, GMIP, NCALD, BANF1, LINC02709, AUH, AC114956.3, IMPA2, ZBTB7B, SYF2, UBQLN1, ENSG00000232742, ACAA1, ARNT2-DT,
LCIIAR, PLAG1, OLFML2B, DHCR7, ENSG00000231304, LINC01012, ANGEL1, UPRT, DNAAF4-CCPG1, MST1, PIGG, CATSPER2P1, RACK1, ATL3, PLA2G4C, CRACR2A, PET100, AL133368.2, SF3B5, DPM2, HEXA-AS1, TTC14, ZNF768, ENSG00000259205, SGSM3,
MMACHC, ENSG00000224834, GHITM, DDX39B, ENSG00000223791, INO80D, DNAJA2, ORAI2, AC025171.5, RNF103-CHMP3, ENSG00000261832, HIGD1A, BMF, AC091979.2, DNAAF6, RGS11, FMO4, NDUFAF5, ENSG00000259856, SLC25A44, LUC7L, CLK1, RPL37P9, LINC03015, FSIP2,
PTDSS1, UQCC1, CCSER1, RREB1, UBXN6, ZNF225, MIR624, ENSG00000235354, AC079766.1, TICRR, RPL3, LINC02872, LIPA, CNPY2, RNU6-826P, DTD2, CRPPA-AS1, SAXO5, ENSG00000279613, WASF1, AC008738.1, DDA1, CES4A, SKA1, LYN,
TMEM14A, GNAQ, ANAPC15, SEPTIN7P13, TVP23C-CDRT4, AP003068.1, ENSG00000277611, TUBGCP5, FBXO16, ENSG00000230216, SLC61A1, PRRC1, AC006213.2, MZT2B, C9orf40, MEGF8, RNASEK, BTBD1, SCUBE3, PTTG1IP, MRPS30-DT, RPL37A, EIF1AX, SULT1B1, LOC124900443,
EFCAB6-DT, ECPAS, ZNF484, AC145207.2, ENSG00000273129, CSMD2, SNHG16, ENSG00000242960, AC004528.2, JMJD6, PTENP1-AS, TRIM38, AZGP1P2, CLTCL1, ENSG00000236777, FRMD4B, ENSG00000280247, RNF4, MAP7D1, BBS9, DENND2C, EIF5, ENSG00000223797, PNCK, RAMP2,
TP53TG1, TMEM167B, CHEK1, PI16, MEIKIN, KBTBD3, TRIP6, LINC03052, AC093512.1, ENSG00000253798, MMS19, KIF13A, RPL23AP51, RBM27-POU4F3, ZNF557, ALG1L1P, ECI2, SNORD12C, ENSG00000279609, ENSG00000259531, SNX3, SMG7-AS1, RO60, AC131159.1, ANKRD17-DT,
ENSG00000229388, ATRAID, SAA2-SAA4, MAN1B1, HENMT1, ENSG00000279212, AC093702.1, LINC02090, ATF7IP, ENSG00000253454, CA9, AL162231.2, RCBTB2, NLRP6, CPPED1, CXorf65, ZNF101, ATP6V1G1, INTS2, CGRRF1, DHX37, WAC, PPP1R8, ENSG00000259010, FHL3,
CTTNBP2NL, RN7SL3, NKX2-6, TNKS2, AC019131.1, MITD1, ENSG00000244009, SRPK1, ECI2-DT, ADM, RBM44, MIR210HG, MRFAP1L2, RNA5SP159, OTUD4, BACC1, RAB35-AS1, RN7SL560P, MAGI3, ENSG00000253553, PSMG4, EAPP, MT-CYB, ENSG00000254929, RNU1-134P,
TIMMDC1, WWTR1, YPEL3, FO704657.1, GALC, TMEM79, CCDC144CP, ATP11B, CCDC14, ENSG00000273142, ABCB4, ENSG00000279126, SCRN2, F2R, SEPHS1, MIR3199-2, RAB11B-AS1, EGR4, ENSG00000254552, ENSG00000237194, CXorf58, ACE2, HUWE1, IFT74-AS1, AXL,
PRRC2C, PHPT1, TMEM107, TIMM50, CDKAL1, ARMC10, NUBPL, SLC9B2, AC012615.1, AKR1B1, ZNF418, UNC93B1, RNF144A, MTHFR, CCDC141, CHTF18, PEX13, ZNF532, MIR7-3HG, PHOX2A, TECPR1, PEX14, ENSG00000239503, NAT10, AC092295.1,
ENSG00000234042, RNF44, CDCA7P1, VDR, DET1, KLHDC8A, LCAT, ENSG00000233797, AC004771.4, COG5, CSTF2, CCDC61, ENSG00000271200, ADA2, TRAK2, MED14, SERPINA10, ENSG00000204685, MESD, RNASEH2C, TNK2, LINC00886, ICAM5, GOSR2, FNDC3B,
RNU6-394P, DUSP16, ABI3, PPP4R3A, PSPH, ENSG00000251682, SPP2, CNP, PIN1, ENSG00000260572, BAD, TBC1D22A, MFSD6, CASP9, AL589990.1, CEP63, TMEM245, SNF8, MFF-DT, TMUB2, ATG4C, AC012645.4, TTPAL, MTHFD2L, ABTB2,
RAB33A, ZNF316, ENSG00000242242, ARHGEF12, DMTF1, CMAS, PTOV1, SPECC1L-ADORA2A, ZMAT5, PLOD2, RPGRIP1, ENSG00000213612, FBRSL1, RBPMS, AC009522.1, CCDC122, LOC101926907, SNX10, MSH3, KMT5B, LOC105371430, AC084871.1, OSBPL5, RFX3, SLC30A6-DT,
CRTC3-AS1, AKAP6, SMC1B, ZNF793, CEP128, CYP26A1, STX11, ZNF414, PHF1, AL442125.1, MPV17L, ENO1, CYP7A1, NMRK2, AC068205.2, ENSG00000254829, SRSF1, AL161937.1, ZNF432, ENTPD5, PDCD6, PPP1R42, ENSG00000105694, GCC1, ZNF606-AS1,
KANSL1, OAS3, ENSG00000256500, SVBP, PNPLA2, STARD3, MAGEA4, MIR3913-1, STX4, FOXD1, TP53I3, DBF4B, ALX4, CEPT1, GOLGA3, ENSG00000248092, ZNF519, LSM4, ZFHX4, CYP2C18, SPOCK2, AC007638.1, ILK, AC084036.1, IFITM3P2,
FHIT, SRI, ENSG00000115934, ENSG00000255254, ZNF839, MED28-DT, ENSG00000267699, TAF5, NAMPT-AS1, ARL4D, RNVU1-19, MCFD2, RPP25L, PHF21A, H1-2, AL359711.2, MPDU1, AL353732.1, LINC02525, PITX3, ADGRG7, ADCY7, PALB2, NRXN2, LRGUK,
NETO2, NELFCD, ZSCAN23, RN7SL870P, PKIB, ENSG00000224555, MSANTD4, KDM4A, HOXC4, LINC00957, ENSG00000258457, CPOX, RN7SL162P, GJC1, SP8, ATL1, MAP2K6, ENSG00000248305, GATC, RPL7P17, JPX, SRSF8, SMIM19, UGT1A3, IDH3G,
PCDHGB4, MIRLET7I, BCHE, APRT, LYPD4, FRS3, VPS8, TNPO1, MIR181C, IL17B, ADAMTS7, MTMR10, TMPRSS6, TRIQK, SLC31A2, LEPROTL1, RAD52, ENSG00000237601, KATNB1, TNFRSF12A, ENSG00000273345, CTPS1, MIR762HG, NDUFA10, TDRKH-AS1,
TIGIT, DSTNP2, CCNI2, ZNF474, ENSG00000214347, SNORD35B, HBS1L, LOC100422519, SUN1, RAG1, ENSG00000226856, FHIP1A-DT, CCDC88B, ENSG00000226435, PRDM8-AS1, TMEM234, AL590787.1, ASH2L, RBBP5, TOX2, ENSG00000279441, SLC49A4, MARCHF9, NUP98, PCGF1,
SH3D19, EXOSC10, GSDMD, AL357314.1, SHLD2, AC010319.3, PEX10, NPY1R, GPAT4, FEM1C, ACTR1A, PARK7, ENSG00000253666, KHDRBS2, PRCD, LLPH, PYCR2, UBALD1, POFUT4, NUDT9, GCM2, ENSG00000216316, ENSG00000216676, MIXL1, MTMR12,
KLHDC10, HSD52, MTDH, LAT2, ENSG00000269547, NUP62, ZSCAN29, AC022146.2, GOLGA6L7, FST, POTEE, CXXC1, BZW2, PURG, SCAND1, SDHAF2, PCGF3-AS1, OAZ3, TMUB1, ZNF354A, KLHL18, STX8, NIFK, ENSG00000253981, METTL17,
RAB29, CCDC57, LGR4-AS1, ENSG00000225142, ENSG00000224713, CFAP276, RPL32P29, FCMR, NME7, ENSG00000279504, AK6, DCAF5, ZBTB26, POLR3A, KDM1B, ZNF562, SLC7A6OS, AL132711.1, ELF3, LBX2-AS1, MIEN1, JOSD2, MT-ATP6, BLOC1S1, ANAPC7,
ILF2, ANKRD33B, CEP250, ZBTB35, LAP3, IZUMO4, FGL1, GLMN, SAMD14, WDR35-DT, CEP95, ENSG00000271198, KCNIP2, LOC107984643, RSAD2, SNHG8, ENSG00000279748, RHEBL1, BIRC3, SMC3, AC125613.1, ENSG00000270412, ENSG00000241738, AL359878.1, POLR3GL,
ENSG00000213018, VPS18, SAC3D1, STOML1, SUMF2, PILRA, ZFP41, HLA-B, SPATC1L, ENSG00000236591, LNC-LBCS, ZNF649-AS1, L3MBTL4, NDUFB9, RAB2B, LMO7-AS1, ZNF292, CCT4, ENSG00000237025, TTC9, TMEM60, CALCB, WDR13, SMARCB1, SYT8,
ANKRD11, AL359317.1, ZBTB12, MICOS13, MIR6083, MOB1B, B4GALT7, MT-TK, SRSF11, CEMP1, WNT11, ENSG00000214559, RABL6, RNY3P11, PDXP-DT, CEP20, ENSG00000232497, NAA16, NUDT4, CHAMP1, LARP4B-DT, LINC02569, ENSG00000248554, ENSG00000273432, VCAM1,
GNA11, HINT3, PCIF1, LIMD2, ENSG00000272822, PATL1, TTC28-AS1, TTC23, ZNF808, ZFYVE28, GANC, H3P13, PRPF38B, BCAR3, TMCO6, AC087623.2, TFIP11-DT, CIAO2B, PLXNA1, NDUFAF7, LZTS3, MASP2, MIR1249, ARB2A, PPP1R13B,
RN7SL385P, MAP1S, CA7, LYPLAL1, LY6E, TNIP2, ZBTB41, NGEF, SCN9A, ENSG00000213486, MIGA1, SEMA5B, ENSG00000279035, NFYC, AC012184.1, CC2D1B, PPP1R21, ENSG00000259474, ENSG00000137843, SLC9A7, MIR6728, PITPNA, ENSG00000272410, ENSG00000215878, SLC1A5,
AC024592.1, RNF214, ENSG00000256448, SIDT2, TENT4A, KCNH3, IFFO1, ENSG00000259738, FAT1, ENSG00000215127, ENSG00000283023, HSD17B8, DDX47, VSIR, ADAMTS7P4, KATNA1, SMC4, ADGRE3, ARHGAP28, ARL10, COXFA4, NSUN3, ZSWIM9, FKBP1B, PLAAT5,
ENSG00000253954, ENSG00000280671, SORL1-AS1, ENSG00000225839, NLK, MARK3, ST20, ADPGK, MIR3190, DMAC2L, ACAP2, ZNF468, ORMDL3, C2orf76, ARID1A, MIR8089, ATOSB, EXOSC6, PAN3, AC079305.1, ENSG00000278013, MRPL27, CITED2, ENAH, CAPRIN1,
ENSG00000239607, ENSG00000239556, ENSG00000267740, ZNF252P, KMT2A, UROD, C14orf119, SEC61B, HSPE1, MAT2A, MSC, SIK3, CARS2, GOLM1, SLC35B2, RAB39B, TOMM40L, CDKL1, ENSG00000250966, RRS1-DT, AK5, MIR3180-4, AC007283.1, TMEM123-DT, TOP1,
ZDHHC14, SNHG4, PHKG2, POPDC1-AS1, TP53I13, FADS6, SSR3, TMX1, CBX1, ODR4, ANKRD13D, AC008250.2, SH3TC1, HLTF, UST, ERVH48-1, ARFGAP1, HTR3E, OSER1-DT, LRRC34, AL109614.1, ENSG00000237668, PHF23, DPH6-DT, ARSG,
ARL6IP6, NEMP2, SPATA17, CHST13, MSRB2, AGBL5-AS1, AUNIP, SNHG17, TNFSF9, AASDHPPT, B4GALNT1, EPM2AIP1, B3GALT9, ENSG00000268729, KRCC1, MFSD2B, SH3KBP1, TRUB1, PPP1R2, AL139246.4, ENSG00000273654, ENSG00000261487, WDR31, SEC22B, AHSA1,
NRBF2, MAPKAPK2, ENSG00000261054, DENND1B, KRT5, ENSG00000176882, ENSG00000267750, AL592071.1, MXD1, EEF1E1, ALKBH3, ENSG00000283064, TNFRSF10A-DT, GNL3, AC006238.1, ZC3H7B, ENSG00000232503, RSPH3, SBNO2, HSD3B7, LINC00680, RNU6-254P, PRR29, ZMAT2, CFAP410,
ENSG00000228589, TBC1D2, BROX, MARS2, OTULIN-DT, ENSG00000249840, NMT1, PROM1, TTLL1, MIR663B, RPN1, RNVU1-22, AMZ2P1, ENSG00000228181, RNU4-87P, VPS52, MACROD1, AC115102.1, ING2-DT, RPL39, S1PR2, ENSG00000248993, CST3, LINC00467, LUC7L2,
IRAG2, EI24, SLC60A2-DT, CRKL, LINC02074, MIR129-2, SPMIP8, RASL11A, NUP50, PAPLN, RAB12, HIST1H3B, FAM13C, SYN3, C2CD2L, RIN1, JAK1, ENSG00000279650, TXNDC11, FAM151B, MNDA, ENSG00000250357, COQ2, ENSG00000232065, MAN2C1,
GNG5B, SYBU, RN7SL525P, ANP32A, PABIR3, AC106028.2, CRCP, USP32, NKTR, WNT5B, ATP13A2, VNN3P, WEE1, TMEM120A, RRM2, PRCP, PRSS8, MRRF, RNF227, SEMA3C, SLC2A4, APOBEC3H, RPS18, CNBD2, CMC2,
LOC101927344, HNMT, ENSG00000224897, C1QTNF4, UPP1, APOC4, HIPK1, ARHGEF38, AC004263.1, B4GAT1-DT, MEF2C, AMPD2, CTC1, TCL1A, MAPK6, ENSG00000261202, ENSG00000269026, ANKAR, TAOK2, TNFRSF1B, CHD2, NCDN, TMTC1, FBXO17, GRPEL1,
GPAM, ECE2, AL136295.6, NAPA, SEMA6C, LINC00877, CHROMR, ENSG00000220871, VLDLR-AS1, LINC01788, TRIM63, LOC124909376, BSPRY, CENPV, ENSG00000267334, WDR26, SNX22, KRTAP5-7, LINC01551, SCRN3, RUNDC3A, AL121985.1, RBM23, SAXO4, GIPC1,
PVRIG, MTRFR, ENSG00000259788, PPCDC, TAFA2, RAB3GAP1, ENSG00000283332, TCP10L3, H4C13, NHLRC3, ESRRB, PKD2L2, BIRC2, HOXC10, EML2, RNU4-47P, AL161756.1, FOXD4L5, TEKT2, ENSG00000219891, MYEOV, PTGIR, CT66, ARPC2, EIF2AK1,
ZNF528, NPPB, TAF13, HERC2P9, ZFP36L2, MIR152, RRAGB, TRIM16L, SNX1, SLC41A2, RSL24D1, ENSG00000200304, NOCT, SLC9A6, PXT1, AURKAIP1, ENSG00000279443, ZBTB40, CGGBP1, IL20RA, ENSG00000280137, ACOXL-AS1, ENSG00000255104, APP, GTF2IRD2,
CPSF1, PARP4, LINC01431, SEMA3F, LRRD1, RPS15P4, LOC105378044, ENSG00000260514, NABP2, MSI2, ENSG00000262333, ENSG00000226933, TERC, TRAF7, ENSG00000243679, ENSG00000273184, DNPEP-AS1, NDUFB7, HERC2, RPS15AP37, ENSG00000228292, RN7SL692P, ZFYVE27, ENSG00000270332, HSPG2,
ENSG00000271741, TRPC4AP, MYO9B, CARD8-AS1, AL357033.1, ZNF497, APBA1, STX1B, HNF1A, CENPBD1P, SLC33A2, C8orf82, EEF1AKMT3, ENSG00000139323, COX10, PI4KB, SPRTN, ENSG00000196301, LINC-PINT, PLEK2, WWOX, MIR1244-3, CHMP6, THBS4-AS1, MELTF-AS1,
MEIOSIN, FRAS1, ENSG00000279753, RGS2, ERGIC1, INTS8, AK9, SMPD4, ENSG00000274977, TMEM212, PADI4, CD46, CHCHD7, CATSPERG, HOOK1, AC069213.1, BMP8B, HSBP1L1, CSRP2, PRIM2, CES2, EFNB2, KIF2A, BRK1, CSF3R,
NAT9, ENSG00000224963, SLC48A1, LDB1, MAN1C1, DOK3, EIF3B, ORC5, EPCAM, NR2C1, RPS10, ZNF277, MAF1, GRB2, AC127496.6, PGM1, CEBPZ, ENSG00000272916, ENSG00000263312, RPL7L1, LINC00857, ENSG00000273179, TGFBR3, DEF6, SFRP5,
SLC39A6, COX20, ZBTB16, UBE2V1, RBM18, RSAD1, CHCHD3, TAF11, VN2R10P, CEBPB-AS1, JMJD1C, ITGB2, SCTR, ITSN1, FHAD1, ENSG00000206417, AC008608.2, MDFI, DNAJC1, PRSS27, ZNF844, ENSG00000223831, ARL5B, SPTAN1, ENSG00000256128,
PEX2, ENSG00000279930, RBM17, AC111182.1, UFD1-AS1, SLC19A3, ENSG00000214189, OSBPL7, ACAD10, AC027796.1, PRCC, ACAA2, KCNK5, BMPR1A, COCH, CWC27, H2BC13, ESYT1, SEMA7A, ENSG00000198106, TMEM130, AL034428.1, ENSG00000263809, SNORD3P1, VRK3,
SPTLC2, SEC23B, ENSG00000172974, RRP1, MED12, NR6A1, IFT25, UIMC1, NRCAM, MAGEA12, SPIB, SLC39A7, ENSG00000279583, PTPN14, ENSG00000273249, HES1, ZKSCAN4, UBE2G1, AC134349.1, WASHC5, ARF1, ENSG00000212572, GSK3A, APH1A, FGFR2,
THAP9-AS1, ALDH1A1, RPS12, CAST, OSGEP, STT3A, HNRNPU, FAM131B, ANKS3, PER1, ENSG00000229204, CYP3A43, PRDX6-AS1, RASSF1-AS1, LNCMB2, AC093484.4, LINC02205, CEP170, TCF7L2, TNS2-AS1, SEC23A, LCA5L, SRM, AC009034.1, LARP4B,
FBXO42, UPF2, EPN3, LOC124907725, ENSG00000214743, SFXN2, ENSG00000248515, CCDC126, SGK1, ENSG00000235497, RPL24P2, TRA2A, OXSM, GNL1, TMEM204, GC, TAOK1, NSMAF, TBC1D25, GSTP1, WBP4, AC025031.4, TNRC6B, ENSG00000228791, PDCD6IP,
AL445645.1, ENSG00000230515, ZNF512, BRMS1L, AFF4, DIPK2A, C5AR1, SLC35B3, TELO2, RFTN1, MT-TE, EFCAB10, MGST3, NCLN, NBPF11, AJ009632.2, GTF2IRD1, FAM204A, SMIM12, PCNX4, RNU6-1160P, ZFP37, IBTK, LOC645482, ENSG00000183674,
BSDC1, ICMT-DT, ITPR3, ZDHHC1, ATP8B1, FAM86JP, DOLK, ARHGAP26, CDK17, ENSG00000261884, SESN1, ENSG00000250678, ENSG00000220412, RNU6-953P, RHEX, SLC16A7, SCN8A, SNRPG, RFK, RN7SL657P, MGAT2, AL136172.1, JAZF1, RNU6-1105P, UMOD,
RNF122, KCTD1, CEP295, ENSG00000148362, TNFAIP8, ERCC6L2, FRG1CP, SAP30, PWWP3A, LOC105370047, CPN2, IGF2BP3, CALM3, ENSG00000224322, TMEM69, PKP3, TBX3, CYCS, GUF1, MYO1F, RGCC, AF038458.2, GNPTG, SYNCRIP, RASGEF1C,
TIMM29, ECI1, RNU6-925P, MAP1LC3A, ACKR5, TBC1D23, CCNJL, CFAP210, SSBP2, CALCOCO2, ERH, AP006621.4, TIMM10, VWA8, ENSG00000232412, GOPC, AL031665.2, CLIC4, ENSG00000256176, ENSG00000255517, ZNF112, CDC42, ENSG00000243974, GTPBP4, PRELID2,
RIMKLB, TMSB10, ABHD14A, PEX19, ELOBP1, MTRF1, FAM163B, CRIM1-DT, SLC41A3, POLG2, ETNK2, ZNF888, PARL, PTPRU, ENSG00000182230, RPL36A, COLEC11, ADAT2, ALDH1L1, TGFBR2, ZNF594-DT, KICS2, SNTB1, FAM133B, RN7SL181P,
UGGT2, LMTK1, SREK1, ENSG00000260778, ENSG00000249266, MIDEAS, JAK2, MMP24OS, ZNF33A, EGFR, DEMA1, CCDC137P1, LAMB1, MAP3K2, MAP4K4, ATXN2, ENSG00000233058, ENSG00000273155, MRPS26, DHRS11, SAT1-DT, AL160408.3, EDC3, AC020978.6, IL2RB,
MRPL42, H2AC4, RWDD3-DT, DPM3, CALM1, ZNF706, TMEM39B, ENSG00000262879, AP3M2, ENSG00000273272, AP1B1, RTEL1, MRPL47, AC027644.3, ENSG00000230731, LAMA2, CPB2-AS1, LINC02482, EHBP1-AS1, NAT8, RYK, ENSG00000274167, TMEM150B, NIT2, GRTP1-AS1,
AL354861.3, ARHGEF39, PHLDA2, LONP2, BORCS5, MPST, RNF10, MARVELD2, WDR86, ENSG00000271086, METAP1D, AC137894.1, POP4, AL353801.3, PIEZO2, TNC, LMTK2, RNU7-27P, WASHC2FP, STARD6, AC242426.3, CENPB, IP6K2, ZFX, HSP90B2P,
MIR6792, TERB1, FARSA, KRABD4, CNOT8, SELENOW, PTPRF, MYL6B, ENSG00000278287, SNRPB, SEC13, GHDC, DLST, ZNF584, RALGAPA1P1, SOWAHA, CAMKMT, ZSCAN25, BTN1A1, PIGH, TAF1C, RASSF8, ENSG00000213082, NEK7, ENSG00000249738,
IL6R-AS1, AIDA, SPATA6L, TWIST1, CAPN2, ENSG00000245750, ENSG00000268797, SPINDOC, CHML, ENSG00000277542, ENSG00000004866, TMEM94, RSBN1, POLR2J2, SAFB, ING3, AC026461.3, LRFN2, LACTB, BCL2L1, SLTM, AP002761.2, ENSG00000272853, AC105935.1, ENSG00000238173,
THG1L, ZNF621, ZNF263, GEMIN4, SENP6, ENSG00000272104, MIDN, LSS, CD101-AS1, FKTN-AS1, ENSG00000256209, NUDT8, LURAP1L-AS1, AP003419.3, RPL34, ZNF205, ENSG00000269303, DDX49, ODF2L, CCNT1, LEFTY1, CYB5B, SHOX2, ENSG00000253582, HNRNPD,
NUP50-DT, NXF3, PITX1, DENND3, AL844908.2, AC018755.1, ENSG00000232963, DHRS3, SNAPC1, GFER, CIAO3, ENSG00000259918, AL109914.1, E2F7, ERP29, CHD8, SH2B3, HELLS, MIR4754, PAX8-AS1, ZNF581, DHX9, ADCY3, CHST3, CCDC200,
EMC3, PTPMT1, TRAPPC2, HS1BP3, UBE2D2, HMBOX1, ANKDD1B, EFR3A, SCIMP, NPAT, AP001269.4, NADK, TTLL11, LOC124900275, ENSG00000166984, UBA5, ARHGAP27P1-BPTFP1-KPNA2P3, HNRNPA2B1, ST8SIA1, LCN15, ENSG00000224725, TUT4, R3HCC1, CCPG1, EML4,
ENSG00000229338, CNOT7, TMEM203, FGF11, ENSG00000225880, LMNA, AC105020.5, SMUG1, CHMP1B, TOP6BL, MED20, TMBIM4, PTGES3, NBPF25P, TMC8, PLAGL1, ZNF74, ENSG00000253785, CALD1, CNDP2, SLC39A9, RN7SKP80, DNAJC3-DT, PHKA2, TCEA2,
CD63-AS1, PAH, AKIRIN2, AC117490.2, PPP6R3, AL117332.1, TPRKB, MIR6737, RAB5B, GTF2IRD1P1, LATS2, SH3BP5, TCF19, BEND2, PLXNB1, RPL17-C18orf32, UBN2, SPATS2, AIG1, CEP97, ENSG00000271380, ACSL1, GTF2I-AS1, LMAN2L, BRMS1,
G3BP1, PSMC3IP, AC026785.3, ZBED4, ENSG00000280186, INAFM1, PRPSAP1, ARL13B, NIPAL3, TRIAP1, GNA15, SNRPD1, INPP1, ZNF200, ENSG00000228201, AC136475.5, ENSG00000239626, RPAP2, TOB1, PCGF6, ENSG00000272721, ENSG00000270705, ACAD8, IL12B, PLOD3,
PHTF1, GINM1, RNA5SP283, JPT1, CORO1A, ENSG00000257599, RPSAP39, CAMKK1, ENSG00000250938, CCAR1, FCHSD2, CLBA1, EPHX2, ZSCAN30, PPP2R1B, ENSG00000230021, SLC26A11, HECTD1, SPMIP6, ENSG00000230955, MED21, SPAG1, ENSG00000214999, ENSG00000274245, KPNA7,
AP003354.2, ENSG00000248216, HOXA10-AS, MALT1, AUP1, RNU1-42P, SOCS3, VANGL2, HYCC1, AMT, ENSG00000253676, COPB1, TNPO3, WDR97, LINC01775, NRBP2, NUDT16L2P, RN7SL105P, GSR, SLC35B1, RBBP6, ASAH2B, ENSG00000264187, COX7B, AC011498.2,
MTARC2, MRPS17, HSP90AB1, STAT3, INO80E, TSSK6, ENSG00000260103, FBXL13, MPHOSPH8, ITPRIP, NRXN3, ARHGAP11A, GLCE, URGCP, TMEM219, FXYD1, AC022364.1, LOC101929538, SH3BP2, COA8, PIF1, CHCT1, SCRIB, H4C4, RANBP1,
AC063919.1, EIF2AK2, RAP1A, LOC124900188, SCNN1D, FAM241A, LINC01271, RGMB-AS1, CDC27, COMMD3, TRMT112, ENSG00000245958, DPY19L4, STX6, ZNF585B, GSS, KCNK7, CCDC188, ENSG00000272617, AC010333.3, WDR89, TIMM44, HABP4, GAMT, RTL6,
SLC17A6, TEX55, IRF4, ZKSCAN8, CREB3L3, AC128709.3, UBE2Q1, INTS6-AS1, H2AC11, BHLHE22, CCDC87, GFOD1, SPOP, CCBE1, MOSPD2, ZNF543, ZDHHC17, CCDC88C, POM121, GPBP1, PRAME, GGCX, SESN2, ZNF850-DT, DCAF4,
AMN, ATG9A, AC087521.3, LBHD2, FAM86B3P, RASSF8-AS1, MNX1, LINC03143, MAP2K5, C11orf98, MEIOB, DRC9, ENSG00000261717, TMEM260, VAV1, RPL10, CCDC81, AL135960.1, ENSG00000237118, DUSP22, POP1, ENSG00000227799, KDELR2, GPR162, DGKZ,
EIF3H, ENSG00000280057, PCGF2, MCTS2, SYNJ2BP-COX16, CCDC125, GDI2, RNU6-9, ZNF775-AS1, POMK, AC020928.2, RNU6-468P, LOC105369595, PDCD10, XPNPEP1, PRORP, ZNF654, TM2D3, MEAK7, MED9, WBP1, RNU6-951P, ENSG00000227775, ENSG00000280734, RPA1,
TMEM214, RNU4-9P, RABGAP1, TGFBI, ANKHD1-DT, KTN1, CALR3, RAB11B, NFE2L3, RBM22, ENSG00000215838, ENSG00000103472, ENSG00000224160, ZBED8L, HSPB6, ENSG00000280104, ENSG00000232725, ENSG00000253477, CEP104, AC092634.4, HJURP, DOHH, RBMX, SCAP, TRNAU1AP,
ATP6V1F, SMIM26, AC008761.2, CIC, RNU7-22P, SDCBP2-AS1, CNGA1, UBXN8, ZDHHC8BP, EIF2B1, PEAK1, AL121829.2, LFNG, TMEM208, NR2C2, NR4A1, IKBIP, RCC2, FBXO31, ZCCHC4, ERLN, PNPLA8, PARD6B, NDST1, PCBP1,
C12orf76, NOL4, EPC1-AS1, ENSG00000273189, HS2ST1, TRMT61B, WDHD1, MIR3619, SLC44A1, KIAA2013, KCNAB3, AASDH, DMWD, LOC107984399, LMNB2, PAPOLA, CCDC92B, ZC2HC1C, LHFPL5, NAA35, PIK3CD, ALKBH7, CCDC171, GPATCH3, ALKBH2,
ENSG00000228986, EHD3, FUCA1, ENSG00000164053, LOC105369306, AC068389.2, DZIP3, HSF1, MBIP, CIRBP, ARPC3, KIF3B, CUL5, RAB41, FAM47E, CCDC25, PEX16, LIN28B-AS1, RAP2A, LINC01694, CDAN1, AL354892.1, CCND3P1, MIR2113HG, ZFPM2,
MRFAP1, MINDY2-DT, NACA4P, ERBIN, SCAMP2, PKN2, ABCC10, NPPA-AS1, NFX1, ENSG00000258539, MIR5194, MGAT4C, ZNF335, ZNF574, MRPL18, FBXL16, RBM10, RNU5E-6P, AC100778.3, CLN6, RNU4-1, AC002553.1, DYNLRB1, TRGV5P, OSBPL11,
PPP1R12B, AC139149.1, ENSG00000279692, SLC25A46, AC015819.2, HEMK1, RPS15, BMS1P1, ENSG00000263307, ZNF678, GTSF1, LINC02889, UFSP1, RFC4, ITGA5, SLC2A3, DIRAS1, DHX15, NAA50P2, ATAD3A, ENSG00000254706, LINC01549, ENSG00000236869, NDRG1, ENSG00000214018,
PPP5D1P, NUDT1, ENSG00000279119, CNIH1, ZC2HC1A, AL136221.1, ANKRD20A18P, ENSG00000280160, CD247, ENSG00000274430, ZNF185, ENSG00000232265, OR4G1P, SCML1, OPN3, CYP17A1-AS1, MIR6888, CCN5, AC005332.4, FTCD, FCHO1, CCDC18, EME1, METTL5, WDR47,
MIR3189, SYNJ2, ASB13, SPATA24, FGGY, MCOLN1, SRFBP1, RPS2P52, KSR1, LYPLAL1-DT, PPIE, ANKRD11-AS3, SNX32, GON7, CDC25A, TEN1, MRPL21, ENSG00000223714, RSRC2, SMURF1, PIERCE1, DENND10, TTC38, CPLX1, SNORD97,
SNX11, ATG3, SLC39A11, PLEKHA7, PSMA4, AGPAT1, KLRG1, COX6A1, H4C6, POLR3E, SURF4, YPEL2, LOC124904686, AC009166.1, UFC1, AC063977.6, AC020922.4, PCF11, PHRF1, ACYP1, ELL2, PPP4R3B-DT, DYRK1A, PPP1R18, LHPP,
AL049780.2, BARD1, PLEKHG1, CSNK1D, ENSG00000253552, ENSG00000267142, ZNF843, PARLP1, AC008147.2, MNT, AC068724.1, GADD45B, LRSAM1, ENSG00000275515, ENSG00000241673, KRI1, SHLD3, FADS3, C1QL4, NUDT16L1, LINC00173, ACSM5, MIER2, MIR23A, PCLAF,
LINC00564, AL451085.1, SLC17A5, ENSG00000259349, ATP6AP1, PSMC4, HLA-C, WDR6, ULBP3, ZMYM3, IL6R, CNOT9, RHBDF2, AL118558.3, ZSWIM8, DENND5B-AS1, PFDN6, GID8, ENSG00000250568, LUC7L3, ANKRD24, AMN1-AS1, ALDH5A1, AP4B1, MED12L,
CDK5, NOL9, POLR3C, RN7SL459P, ENSG00000233902, TOR1A, LOC105370802, C2, TNS4, TAF4, MORF4L2, ACVR2A, CKLF, EIF3G, RBMS1, ENSG00000156273, ENSG00000228283, RHOBTB1, LRP12, PRKAR1A, NR0B2, AC005746.2, CRADD, LINC02965, MFF,
CCNB1, NSFL1C, CYP27C1, ENSG00000280326, SCARNA2, DNASE1L1, TRAPPC6B, CCT2, MUC6, SLF2, LENG9, THOC3, WDR12, ARPC4, AC025262.1, TFAP4, PSMC1, SMG1P5, IKBKB, B3GAT2, RNF121, VSTM5, BRD1, HSDL2, EARS2,
AC090527.3, AC026191.1, IDI1, FZD1, BTK, NSD2, MT-TS1, MYB, GTF2IP12, MIR652, ENSG00000234695, RPS14, IQCN, PRKAB1, KIF7, ENSG00000275688, SNORD46, UBQLN1-AS1, EFL1, ZNF280C, RAB37, ENSG00000223646, SELENOF, CA5A, BSCL2,
TNFRSF21, PCBP4, EBNA1BP2, UROS, HSPA1B, ELOVL3, MON1A, IL4R, AC136469.1, AC099681.2, ATP5MC2, EMG1-1, DCAF7, ZNF260, ENSG00000256825, UBAC2, ENSG00000255790, LOC100128939, SLC30A9, ZNF628, ZBTB47, KANK3, UBC, SMKR1, IFT122,
IRX6, ENSG00000280390, LOC101928965, KLK11, TNFRSF10A, ABTB3, FAM53B-AS1, C1QTNF5, PDE1B, MYC, TMEM167A, CUL9, DUSP4, MST1L, ZNF527, SYNGR2, ENSG00000280032, TAF7L, LINC02068, MORN2, NARS2, CTDNEP1, AIRIM, MRPS9, CT45A10,
LINC01925, TUBGCP2, AL139230.1, CYB5R4, AC118754.2, FANK1, ZCCHC17, ENSG00000241721, STAG3L5P, ZNF395, CFAP99, AC024681.2, ENSG00000235734, BAZ2B, ZNF736, AKT2, AL691432.2, CXorf49C, ENSG00000279988, TONSL, AC087612.1, DHRS13, MIR100HG, AC091180.5, ZNF324B,
BBS5, AC083880.1, CENPM, AC005323.2, ZNF772, KCNE1, N4BP1, ARHGAP22, LOC105377155, HMGB3P28, DRC4, ENSG00000250613, CA4, TAS2R31, SOCS4, LINC00501, UBE3B, SPNS1, RTF2, FLJ46284, SNX4, ENSG00000279306, NASP, ENSG00000272556, SORD,
CNIH2, LEMD3, ZNF496, RPS2P20, DHX30, SLCO5A1, CATSPERQ, SPEN, ST6GAL2, SEPTIN4-AS1, ENSG00000279772, RSPRY1, DBNDD1, SH2B1, TRAPPC12, CUEDC2, WDR20, SPEG, MRNIP, ENSG00000254979, ENSG00000213128, AC018761.3, CYTH2, EID3, BUD23,
PPP1R10, ENSG00000228360, HERPUD2, HSD17B3-AS1, ENSG00000267278, MLF1-DT, AC027682.4, ENSG00000267472, SLC30A6, HOXC13, INHBC, ENSG00000233825, LIG4, RNU5D-1, GOLPH3, PLPPR3, VPS13C, KCNC4, SLAMF1, LINC01890, KIF15, CD83P1, LOC105371762, APOLD1, ANKHD1,
PDCD2L, GABRB1, NCOA5, IRF3, DNAJB9, SHKBP1, ROMO1, HSH2D, AL021878.2, AL807752.5, AC006116.10, HLCS, LINC00523, ZFP3-DT, C10orf105, ZCCHC9, SNRPB2, ENSG00000271443, ENSG00000274605, JPT2, ENSG00000272476, NQO1-DT, ZNF563, GTF3C2-AS2, ULK1
